Organism: Caenorhabditis elegans
Source: WormEnrichr library GO Biological Process GeneRIF Predicted zscore
Set type: genes predicted for the term from their co-expression with genes already linked to it

Genes (200):
aat-5, abts-3, acy-1, acy-3, aex-3, asd-2, atgp-1, avr-14, bam-2, C02B10.3, C06E7.2, C09D4.1, C14A4.12, C17H11.6, C26D10.6, C29H12.6, C35E7.4, camt-1, ccb-1, cdk-14, ceh-18, ceh-31, cka-2, ckr-2, clc-6,
clip-1, cnb-1, cpna-5, daf-19, dep-1, DH11.5, dlk-1, dmsr-1, dmsr-7, dop-5, dyc-1, efn-2, egl-15, egl-19, egl-44, elt-3, exc-5, exc-7, F07H5.4, F10E7.9, F13C5.5, F14B8.6, F21C10.3, F21D12.3, F28E10.1,
F32B5.7, F33G12.6, F35B12.9, F35B3.7, F43B10.1, F54E4.3, F57A8.1, faah-1, frm-3, gar-2, gar-3, gei-15, H01G02.3, H10E21.5, hif-1, his-71, hlh-11, hlh-30, iff-2, inx-1, inx-12, inx-13, inx-17, inx-5, inx-6,
ipp-5, ist-1, jnk-1, jph-1, K02A6.3, K05F1.6, K09F5.6, K11H12.7, kin-29, klu-1, kvs-5, lim-9, lin-18, lin-39, lntl-1, lron-3, M02E1.1, mab-31, madd-4, magu-2, mca-2, myo-6, nca-2, ncam-1, ncx-2,
ncx-4, nep-11, nep-21, nep-26, nfki-1, nhr-1, nhr-100, nhr-120, nhr-136, nhr-14, nhr-19, nhr-32, nhr-4, nhr-40, nhx-5, nlg-1, npr-22, nrx-1, nssp-60, pde-1, pdfr-1, pef-1, pitp-1, pmk-3, pmpl-1,
pqn-18, pssy-1, ptp-1, ptr-12, R05G6.10, ras-1, rgs-1, rgs-6, rig-3, rpl-11.2, rpy-1, rsbp-1, rsf-1, sad-1, saeg-1, seb-3, sem-4, slo-1, snf-11, snf-3, snt-4, soc-2, sol-1, somi-1, spv-1,
sup-1, sup-12, svop-1, syd-1, syd-9, T01D3.3, T10B10.4, T12A7.2, T13H5.1, T14B1.1, T19C3.4, T28D6.4, tbc-16, tmc-2, tnc-2, tni-4, tom-1, tpa-1, twf-2, twk-18, uig-1, unc-1, unc-10, unc-103, unc-115,
unc-13, unc-14, unc-36, unc-43, unc-49, unc-82, unc-83, unc-86, unc-9, unc-96, vab-3, W06H8.6, Y15E3A.4, Y42A5A.1, Y43E12A.2, Y57G11C.31, Y64G10A.7, Y66D12A.24, Y67D8C.9, Y73F4A.2, Y9C2UA.1, ZC190.4, ZC412.3, ZK265.7, zzz-1

Set: organic anion transport (GO:0015711)
